Organism: Homo sapiens
Source: miEAA, GO Annotations indirect mature

microRNAs (270):
hsa-miR-6825-5p, hsa-miR-3692-3p, hsa-miR-548ap-5p, hsa-miR-302b-3p, hsa-miR-6504-3p, hsa-miR-3942-3p, hsa-miR-548j-5p, hsa-miR-31-5p, hsa-miR-670-3p, hsa-miR-526b-5p, hsa-miR-1233-5p, hsa-miR-1180-3p, hsa-miR-6819-3p, hsa-miR-3184-5p, hsa-miR-4784, hsa-miR-6794-3p, hsa-miR-6877-3p, hsa-miR-142-5p, hsa-miR-548o-5p, hsa-miR-6726-5p, hsa-miR-8061, hsa-miR-214-3p, hsa-miR-6816-5p, hsa-miR-4270, hsa-miR-4482-3p,
hsa-miR-576-5p, hsa-miR-450a-2-3p, hsa-miR-7111-3p, hsa-miR-10b-3p, hsa-miR-4727-3p, hsa-miR-892c-5p, hsa-miR-7106-5p, hsa-miR-548y, hsa-miR-548ar-5p, hsa-miR-372-3p, hsa-miR-744-3p, hsa-miR-7109-5p, hsa-miR-302d-3p, hsa-miR-208b-5p, hsa-miR-520f-3p, hsa-miR-765, hsa-miR-6783-5p, hsa-miR-195-5p, hsa-miR-135a-5p, hsa-miR-15a-5p, hsa-miR-454-5p, hsa-miR-548a-5p, hsa-miR-548au-5p, hsa-miR-5590-3p, hsa-miR-501-5p,
hsa-miR-6775-3p, hsa-miR-4756-5p, hsa-miR-4689, hsa-miR-548am-5p, hsa-miR-6827-5p, hsa-miR-760, hsa-miR-3680-5p, hsa-miR-487a-3p, hsa-miR-18a-3p, hsa-miR-6809-3p, hsa-miR-4260, hsa-miR-4768-5p, hsa-miR-920, hsa-miR-1296-3p, hsa-miR-548ae-5p, hsa-miR-548c-3p, hsa-miR-93-5p, hsa-miR-759, hsa-miR-125b-5p, hsa-miR-3619-5p, hsa-miR-106b-5p, hsa-miR-8054, hsa-miR-8485, hsa-miR-34a-5p, hsa-miR-4330,
hsa-miR-4291, hsa-miR-15b-5p, hsa-miR-559, hsa-miR-4441, hsa-miR-574-5p, hsa-miR-4310, hsa-miR-149-3p, hsa-miR-4760-5p, hsa-miR-548w, hsa-miR-7843-3p, hsa-miR-192-5p, hsa-miR-6761-5p, hsa-miR-4739, hsa-miR-6747-3p, hsa-miR-4300, hsa-miR-6781-3p, hsa-miR-1343-5p, hsa-miR-6778-5p, hsa-miR-33b-5p, hsa-miR-6836-3p, hsa-miR-548ay-5p, hsa-miR-196a-5p, hsa-miR-7157-5p, hsa-miR-4639-3p, hsa-miR-6778-3p,
hsa-miR-1275, hsa-miR-548bb-5p, hsa-miR-548d-5p, hsa-miR-761, hsa-miR-1247-3p, hsa-miR-10a-3p, hsa-miR-194-3p, hsa-miR-6833-3p, hsa-miR-548av-5p, hsa-miR-671-5p, hsa-miR-520c-3p, hsa-miR-208a-5p, hsa-miR-455-3p, hsa-miR-603, hsa-miR-335-5p, hsa-miR-548aq-5p, hsa-miR-518c-5p, hsa-miR-6799-3p, hsa-miR-4762-3p, hsa-miR-3179, hsa-miR-4796-3p, hsa-miR-23b-3p, hsa-miR-3150a-3p, hsa-miR-6803-5p, hsa-miR-362-5p,
hsa-miR-106a-5p, hsa-miR-548c-5p, hsa-miR-5591-5p, hsa-miR-6752-3p, hsa-miR-4700-3p, hsa-miR-3934-3p, hsa-miR-548ad-5p, hsa-miR-6763-5p, hsa-miR-1538, hsa-miR-377-3p, hsa-miR-617, hsa-miR-1301-3p, hsa-miR-4525, hsa-miR-6733-5p, hsa-miR-373-3p, hsa-miR-892c-3p, hsa-miR-6829-3p, hsa-miR-1279, hsa-miR-6785-5p, hsa-miR-4635, hsa-miR-4303, hsa-miR-6817-3p, hsa-miR-541-5p, hsa-miR-4519, hsa-miR-487b-3p,
hsa-miR-1291, hsa-miR-132-3p, hsa-miR-215-5p, hsa-miR-520a-3p, hsa-miR-4323, hsa-miR-3180, hsa-miR-491-5p, hsa-miR-3202, hsa-miR-6134, hsa-miR-548ab, hsa-miR-6739-5p, hsa-miR-3185, hsa-miR-4329, hsa-miR-92a-3p, hsa-miR-302c-3p, hsa-miR-939-5p, hsa-miR-6883-3p, hsa-miR-6090, hsa-miR-548ak, hsa-miR-6780a-3p, hsa-miR-1238-3p, hsa-miR-326, hsa-miR-578, hsa-miR-3150b-3p, hsa-miR-548i,
hsa-miR-222-3p, hsa-miR-520e-3p, hsa-miR-548l, hsa-miR-6791-3p, hsa-miR-423-5p, hsa-miR-7110-3p, hsa-miR-4747-5p, hsa-miR-5186, hsa-miR-4798-3p, hsa-miR-331-3p, hsa-miR-20b-5p, hsa-miR-15b-3p, hsa-miR-548k, hsa-miR-4799-5p, hsa-miR-342-3p, hsa-miR-5196-5p, hsa-miR-3173-5p, hsa-miR-1179, hsa-miR-500b-5p, hsa-miR-526b-3p, hsa-miR-6757-3p, hsa-miR-590-3p, hsa-miR-203a-3p, hsa-miR-6751-5p, hsa-miR-6858-5p,
hsa-miR-1321, hsa-miR-3646, hsa-miR-6824-3p, hsa-miR-625-5p, hsa-miR-330-5p, hsa-miR-92a-2-5p, hsa-miR-205-5p, hsa-miR-16-5p, hsa-miR-3180-3p, hsa-miR-6883-5p, hsa-miR-6715a-3p, hsa-miR-6715b-3p, hsa-miR-922, hsa-miR-552-5p, hsa-miR-17-5p, hsa-miR-4728-5p, hsa-miR-33a-5p, hsa-miR-6505-3p, hsa-miR-6838-5p, hsa-miR-9-3p, hsa-miR-2682-3p, hsa-miR-4745-3p, hsa-miR-6826-5p, hsa-miR-127-5p, hsa-miR-6515-3p,
hsa-miR-744-5p, hsa-miR-3609, hsa-miR-20a-5p, hsa-miR-5572, hsa-miR-186-5p, hsa-miR-302e, hsa-miR-496, hsa-miR-4263, hsa-miR-3662, hsa-miR-7151-3p, hsa-miR-583, hsa-miR-519d-3p, hsa-miR-1236-3p, hsa-miR-3191-5p, hsa-miR-6787-3p, hsa-miR-3196, hsa-miR-4665-5p, hsa-miR-520b-3p, hsa-miR-6754-5p, hsa-miR-548as-5p, hsa-miR-200a-3p, hsa-miR-577, hsa-miR-615-3p, hsa-miR-548h-5p, hsa-miR-335-3p,
hsa-miR-627-3p, hsa-miR-154-3p, hsa-miR-6764-3p, hsa-miR-548b-5p, hsa-miR-6740-5p, hsa-miR-1305, hsa-miR-3160-5p, hsa-miR-3938, hsa-miR-548ah-5p, hsa-miR-6873-3p, hsa-miR-4251, hsa-miR-891b, hsa-miR-4775, hsa-miR-5010-5p, hsa-miR-424-5p, hsa-miR-302a-3p, hsa-miR-141-3p, hsa-miR-3153, hsa-miR-497-5p, hsa-miR-520d-3p

microRNA set: regulation of cell-cell adhesion (GO:0022407)
